Disease: long QT syndrome 12
Species: Rattus norvegicus
Database: Alliance of Genome Resources disease annotations
Description: A long QT syndrome that has material basis in dominant inheritance of mutation in the SNTA1 gene on chromosome 20q11.21.
Identifier: DOID:0110653
Synonyms: LQT12; SNTA1-RELATED CONDITION
Parent terms: is a autosomal dominant disease; is a long QT syndrome
Evidence codes: IEA electronic annotation

Associated genes (1):
- Snta1 (syntrophin, alpha 1): implicated via orthology, IEA based on SNTA1 (Hsa)
